# hypoparathyroidism

Organism: Homo sapiens
Source: Harmonizome dataset DISEASES Text-mining Gene-Disease Association Evidence Scores
Set type: disease
Association: gene-disease associations from automated text-mining of biomedical literature
Measurement: association by text-mining

A parathyroid gland disease characterized by decreased function of parathyroid glands with underproduction of parathyroid hormone (PTH), leading to abnormally low ionized calcium levels in the blood. (Human Disease Ontology, DOID_11199)

Genes (97):
- PTH (parathyroid hormone)
- AIRE (autoimmune regulator)
- CASR (calcium sensing receptor)
- TBCE (tubulin folding cofactor E)
- GATA3 (GATA binding protein 3)
- GCM2 (GCM transcription factor 2)
- CALCA (calcitonin related polypeptide alpha)
- NLRP5 (NLR family pyrin domain containing 5)
- ALPG (alkaline phosphatase, germ cell)
- ALPP (alkaline phosphatase, placental)
- ALPL (alkaline phosphatase, biomineralization associated)
- NUDT10 (nudix hydrolase 10)
- TBX1 (T-box transcription factor 1)
- BGLAP (bone gamma-carboxyglutamate protein)
- DGCR2 (DiGeorge syndrome critical region gene 2)
- MGAM (maltase-glucoamylase)
- RET (ret proto-oncogene)
- TG (thyroglobulin)
- ZNF2 (zinc finger protein 2)
- FAM111A (FAM111 trypsin like peptidase A)
- GNAS (GNAS complex locus)
- ATP11C (ATPase phospholipid transporting 11C (ATP11C blood group))
- PTHLH (parathyroid hormone like hormone)
- MEN1 (menin 1)
- ATP11B (ATPase phospholipid transporting 11B (putative))
- SOX3 (SRY-box transcription factor 3)
- FGF23 (fibroblast growth factor 23)
- SNTG2 (syntrophin gamma 2)
- KLF10 (KLF transcription factor 10)
- TCHP (trichoplein keratin filament binding)
- ALB (albumin)
- MECOM (MDS1 and EVI1 complex locus)
- ZNF711 (ZFX family zinc finger ZNF711)
- STX16 (syntaxin 16)
- PFKL (phosphofructokinase, liver type)
- CLDN16 (claudin 16)
- AP2S1 (adaptor related protein complex 2 subunit sigma 1)
- TBCC (tubulin folding cofactor C)
- PTH2R (parathyroid hormone 2 receptor)
- MCF2L (MCF.2 cell line derived transforming sequence like)
- ZFPM2 (zinc finger protein, FOG family member 2)
- TPO (thyroid peroxidase)
- TBCD (tubulin folding cofactor D)
- MIA2 (MIA SH3 domain ER export factor 2)
- ATP12A (ATPase H+/K+ transporting non-gastric alpha2 subunit)
- ATP4A (ATPase H+/K+ transporting subunit alpha)
- PRKCZ (protein kinase C zeta)
- TRPM6 (transient receptor potential cation channel subfamily M member 6)
- EMP1 (epithelial membrane protein 1)
- THEM5 (thioesterase superfamily member 5)
- SOST (sclerostin)
- AHSA1 (activator of HSP90 ATPase activity 1)
- VDR (vitamin D receptor)
- CYP27B1 (cytochrome P450 family 27 subfamily B member 1)
- HLA-C (major histocompatibility complex, class I, C)
- RNF115 (ring finger protein 115)
- POMC (proopiomelanocortin)
- INS (insulin)
- GNA11 (G protein subunit alpha 11)
- UFD1 (ubiquitin recognition factor in ER associated degradation 1)
- TUBA1A (tubulin alpha 1a)
- PMM2 (phosphomannomutase 2)
- TRH (thyrotropin releasing hormone)
- IGF1 (insulin like growth factor 1)
- PTER (phosphotriesterase related)
- HES5 (hes family bHLH transcription factor 5)
- CHD7 (chromodomain helicase DNA binding protein 7)
- CELF2 (CUGBP Elav-like family member 2)
- TPH1 (tryptophan hydroxylase 1)
- DMP1 (dentin matrix acidic phosphoprotein 1)
- CCDC34 (coiled-coil domain containing 34)
- DDC (dopa decarboxylase)
- SLC1A7 (solute carrier family 1 member 7)
- PLEKHG5 (pleckstrin homology and RhoGEF domain containing G5)
- IDH3G (isocitrate dehydrogenase (NAD(+)) 3 non-catalytic subunit gamma)
- TBCA (tubulin folding cofactor A)
- KNTC1 (kinetochore associated 1)
- IDH3A (isocitrate dehydrogenase (NAD(+)) 3 catalytic subunit alpha)
- HADHB (hydroxyacyl-CoA dehydrogenase trifunctional multienzyme complex subunit beta)
- PNKD (PNKD metallo-beta-lactamase domain containing)
- TSHR (thyroid stimulating hormone receptor)
- IDH3B (isocitrate dehydrogenase (NAD(+)) 3 non-catalytic subunit beta)
- HIRA (histone cell cycle regulator)
- ASRGL1 (asparaginase and isoaspartyl peptidase 1)
- TNFRSF11B (TNF receptor superfamily member 11b)
- PSMD4 (proteasome 26S subunit ubiquitin receptor, non-ATPase 4)
- EGR3 (early growth response 3)
- BMX (BMX non-receptor tyrosine kinase)
- GAST (gastrin)
- CYP21A2 (cytochrome P450 family 21 subfamily A member 2)
- PRL (prolactin)
- SLC12A3 (solute carrier family 12 member 3)
- TDG (thymine DNA glycosylase)
- ST6GALNAC1 (ST6 N-acetylgalactosaminide alpha-2,6-sialyltransferase 1)
- CORO1A (coronin 1A)
- POU1F1 (POU class 1 homeobox 1)
- SLC34A1 (solute carrier family 34 member 1)
